Organism: Candida albicans SC5314
Source: Gene Ontology annotations
Aspect: biological process
Evidence codes: IBA biological aspect of ancestor; IMP mutant phenotype

Genes annotated directly (1):
- SNF4 (AMP-activated serine/threonine-protein kinase regulatory subunit): involved in, IBA

Shown not to apply (1):
- CAT8 (DNA-binding transcription factor): acts upstream of or within, IMP PMID:19700635

GO term: positive regulation of gluconeogenesis
Any process that activates or increases the frequency, rate or extent of gluconeogenesis.
Identifier: GO:0045722
Synonyms: up regulation of gluconeogenesis; up-regulation of gluconeogenesis; upregulation of gluconeogenesis
Parent terms: is a regulation of gluconeogenesis; is a positive regulation of biosynthetic process; is a positive regulation of glucose metabolic process
Regulates: positively regulates gluconeogenesis
